Organism: Homo sapiens
Source: Harmonizome dataset GO Biological Process Annotations 2015
Set type: biological process

Genes (9):
AGTR1, APOA2, APOA1, APOE, ABCG1, APOA5, AGT, LAMTOR1, APOC1

Set: regulation of cholesterol esterification
Any process that modulates the frequency, rate or extent of cholesterol esterification. Cholesterol esterification is the lipid modification process in which a sterol ester is formed by the combination of a carboxylic acid (often a fatty acid) and cholesterol. In the blood this process is associated with the conversion of free cholesterol into cholesteryl ester, which is then sequestered into the core of a lipoprotein particle. (Gene Ontology, GO_0010872)
Link: http://amigo.geneontology.org/amigo/term/GO:0010872
